# Knight's move in thought

Organism: Homo sapiens
Source: DisGeNET, all sources
Class: Mental or Behavioral Dysfunction

Score below 0.1, mostly text-mined (6):
E2F1 MLH1 FOSL1 ADIPOQ CLEC7A RABEP2

UMLS: C0455731
